Factor: Tbp (TATA binding protein)
Species: Drosophila melanogaster
Database: ChIP-Atlas target genes
Method: ChIP-seq peaks within 1 kb of the transcription start site, averaged over public experiments; at most 1,000 genes are listed

Genes ranked by mean peak score (1000):
ORY ato esg halo CG18132 glec Hsp70Ba slp1 iotaTry SNCF CG14111 RpL3 CG6693 CG13970 sna CG13202 skl Svil bnk BobA kek4 nuf a ro T48
amos CG15696 ac E(spl)m4-BFM aqz bmm Tdrd3 Hsp70Bc alphaTub84B Tailor CG13465 mfrn Gp93 scyl sca gt crb CG5715 rho CG15480 CG15482 eve emc CG14427 rpr
Acer Nrt stg SMC1 Hsp68 Toll-6 E(spl)m5-HLH toc neur corn CG8620 odd Pdcd4 Hsp70Bb Df31 sisA Hsp70Bbb Egfr CG12863 Pino ftz Pepck1 CG45087 Pgk Bacc
betaTub56D CG7744 mor Hel89B mRpL4 CG4440 CG13427 CG30289 bun tefu Hsc70-4 spg Apc E(spl)m7-HLH hbn Corp cib GstS1 Cortactin AnxB9 Mkp3 Cys CG8066 l(1)sc scrt
Piezo Acbp1 E(spl)m8-HLH CG3036 pigs dpn Sirup CG7227 E(spl)malpha-BFM Ubi-p63E Sc2 Ubi-p5E pyx CG33229 Usp47 DnaJ-1 Thor Kr Hsp70Ab Hsp70Aa GstD11 CG10035 CG42819 robo2 hig
hkb CG34224 CG13217 Tom edl sc CG8960 Shmt CG3726 RnrS CG34231 CG4702 CG45544 mld Sulf1 CG11018 Ppa SKIP Oda CCT5 Sry-alpha mthl1 SNRPG Brd Sxl
nerfin-1 ImpL2 CG46460 CG14561 Ocho CG13428 wech GlcAT-P CG2765 Ste12DOR Oatp74D ind vex Myc CG34136 CG6424 CG46315 dnr1 E(spl)mbeta-HLH CG9775 CG34266 sn Lac zen CG34214
fax Serinc Trx2 insv Elba2 CG3638 CG11700 CG7271 His4:CG33909 His4:CG33905 His4:CG33903 His4:CG33901 His4:CG33889 His4:CG33887 His4:CG33885 His4:CG33883 His4:CG31611 His3:CG33866 His3:CG33863 His3:CG33860 His3:CG33857 His3:CG33854 His3:CG33851 His3:CG33848 His3:CG33845
His3:CG33842 His3:CG33839 His3:CG33836 His3:CG33833 His3:CG33830 His3:CG33827 His3:CG33824 His3:CG33821 His3:CG33818 His3:CG33815 His3:CG33812 His3:CG33809 His3:CG33806 His3:CG33803 His3:CG31613 Cndp2 gsb Meltrin bib tyn CycE Vps33B Fur1 eEF1alpha1 exex
bnb CG11825 Pde11 CG15160 Pgant5 CG5828 Urm1 pnt out hb CG14915 Mrp4 CG43711 spin Gclm CG17625 Hsp23 l(1)G0469 Prp16 Delta CG6701 CG42240 Pcl Hsf sr
chrb CG6330 Plp Or71a run MFS14 ND-B17 Mtr4 Socs36E CG17681 dunk Neu2 Fas2 CG43184 CG12115 CG12057 CG15725 klar Incenp Br140 prage E(spl)mgamma-HLH Bcat Tsp42Ee Tsp42Ed
sim cno Cam RpL41 NaCP60E ctrip lawc Trf2 NFAT Nin RpS4 Inx3 CG33474 ERp60 Vajk1 PAN3 CG32486 Taf4 stx ras CG12496 Pdi Hsp83 CG14965 mira
Trpm RpL7 Ripalpha Dgk gcm jumu sog opa alpha-Man-IIb Shrm stl CycB CG42788 Hsp22 fj Dr nmo Pop4 ubl koi CG2663 AdamTS-B CycA tal-AA tal-3A
tal-2A tal-1A CG7156 CG16758 14-3-3epsilon Slbp Rpn2 CG17698 Dscam1 Pez Cpr msi lola CG13868 His2B:CG33910 His2B:CG33902 CG43759 trn simj noc His2B:CG17949 hry N His2B:CG33908 His2B:CG33906
His2B:CG33900 His2B:CG33888 His2B:CG33886 His2B:CG33884 His2B:CG33880 His2B:CG33878 His2B:CG33870 term His2A:CG33829 His2A:CG33826 His2A:CG33823 His2A:CG33820 His2A:CG33817 His2A:CG33814 His2A:CG33808 His2A:CG31618 CG11382 RpL30 pbl CG8281 CG6966 Pect CG16972 ktub trbl
spir beat-IIIc His2B:CG33904 His2B:CG33898 His2B:CG33896 His2B:CG33894 His2B:CG33892 His2B:CG33890 Rm62 E(spl)m2-BFM Spec2 RpL13A Dph4 oaf Slh His2B:CG33868 CG15876 Dtg kuk RpL22 shot siz gdl-ORF39 gdl Z600
CG7841 bnl slam drongo pros dlp RecQ5 CG12420 smash Snx27 Drat tkv Ect3 Top2 CG10026 plu PCNA Hrb87F B52 sdk Eip75B brat Ten-m CG13711 sala
kay slim pkaap crp Ttd14 Frl CG13484 mam RN-tre Lrch CLIP-190 jing Pep Hsc70-3 hang AnxB11 Galphai cnn Doc1 mRpS17 kuz kmr Nop60B B4 CG4456
dpy wntD CG10939 mbc Nup98-96 RpS3A RhoGAP71E CG7656 mod(mdg4) sprt drl ppk19 Su(H) Obp99a CIAPIN1 eIF1 RpL28 ptc Gp150 Sema1a Ccdc85 His4:CG33869 rau SmD3 CG32982
Prx6b CG10479 lilli NTPase LanA tinc fwd Alg1 mfas His4:CG33899 His4:CG33897 His4:CG33895 His4:CG33893 His4:CG33891 comm Ten-a Nup93-1 Clic RpL11 Tctp SdhC Boot Unc-76 CG16903 KP78b
KP78a His4:CG33875 His4:CG33873 His4:CG33871 CG12581 Fbxl7 18w tup Nost Sec61alpha Daxx CG15628 His4:CG33907 Dpit47 Adf1 alt CG7655 RpS27A Ip259 CD98hc pdm2 CG8745 MED19 CG7430 Diap1
puc His4:CG33881 His4:CG33879 His4:CG33877 SpdS Calr pxb CG15382 tll Snp CG13501 CG3216 Smg5 arr Traf4 shg cpa corto pyr wg kni eEF2 D RhoU Naxe
CG7879 CG16815 Tmep Sirt1 Fas3 DnaJ-H Tmtc2 bin3 Cad74A RpL37A jigr1 mud Sfp26Ad Gpdh1 CG13398 Baldspot Akap200 ems Src64B HDAC1 repo danr Rcc1 Polr2F eIF3a
CG5888 CG1074 melt RpL14 Nelf-E dom CG30394 RpS5a Chchd2 PsGEF nkd Six4 ich snRNP-U1-C gukh CG18269 His3.3A CG14036 spen CG33635 CG32264 Pcif1 CG14014 CG45263 RapGAP1
nero CG1910 path numb msl-2 ND-PDSW hth yps bard atos Jupiter CG14710 LanB2 GstT4 ush vari CG9328 Cat Spt-I GLaz Fib CG3085 His2A:CG33865 His2A:CG33862 His2A:CG33850
His2A:CG33847 His2A:CG33844 His2A:CG33841 His2A:CG33838 His2A:CG33835 His2A:CG33832 sli zld phyl l(1)G0320 RpS28b CG1532 CG14937 Sumo RpS16 CG4294 prd Inx2 ast S bves Stt3A CG12896 Pits px
HmgD drn klg hoip ec Pka-C1 dup SRPK rdgBbeta Tlk Rala Cdep CG13784 MEP-1 CG7884 sick MESR3 ph-d CG43725 tutl comm2 sgl Ance Caf1-105 CG11777
CG7420 pyd hrg Toll-7 SNF4Agamma side-V chn CG2162 HnRNP-K TAF1B Notum Invadolysin E(spl)mdelta-HLH CG43116 ph-p p CG8036 wb RpS18 CG8908 Lk6 salm Best1 CG13712 MYPT-75D
Bka hts CalpA Pli scrib sktl Top1 RhoGAP93B eIF2gamma Su(var)3-9 Set pcs ttk Lrt CG32447 ATPsynC gpp Psc Dmtn omd flfl Rgl ITP tna Ip6k
geko mid phu Rop Ras64B Gbs-70E CG8086 CG12708 Syx1A Unc-115a cv-2 Rtnl1 Dyrk2 CG14207 kra SecS Pak3 CG10405 en hid bel Nhe2 rib upd2 RhoGAP15B
CG13001 InR His2B:CG33876 His2B:CG33874 His2B:CG33872 Pdk1 His2B:CG33882 twi fy emb Rpn13 CtsL1 amd ytr gbb eIF6 Hph Zasp52 RhoGEF3 fkh Tdc1 Rpp25 RpS23 Rho1 Capr
CG8414 ctp chic Act5C baf Eb1 raskol kdn Cad87A CG31211 lbk CG10731 CG42663 side TfIIA-S smal rdog Bicra xmas mew baz RpL23 CG9815 CG13531 ena
LRP1 CG14757 RpS11 Kdm2 CG30016 CG30015 daw uif dock CG3862 CG2865 zip uzip dan CycB3 Nelf-A CG3337 vsg Uba1 SH3PX1 Ppcs ASPP olf413 Sirt2 CG4360
pre-lola-G CG10383 CG10338 mas tsr sei Mdr49 CG31637 hppy CycG Gli sqd Mical CG3909 imd Dp1 lark eco SK Alh Sema1b Khc-73 Tmhs Aprt RpS28a
Mgat2 Axn GlcT CG2921 CG13921 RpL27A CG12054 BTBD9 Atg8a caps tmod ed Wnt5 CG2059 CG17646 CG1677 Cul5 jvl bbg CG17778 BORCS6 sta inc Eip63E CG6398
CG12679 RpS7 Anp eIF4A peb p23 SteXh:CG42398 seq nvy egr Kdm4B CG17724 Sin3A aay pAbp unc-5 mub dib Men-b CG6051 sas atl Syx18 Swip-1 Map205
EMC5 rgr Lnpk Ctr9 Nt5a mib1 Lasp Dab CG43954 Cth insc CG43736 Tsp96F SppL PRAS40 ball His2Av Fsn Dp scra bowl Mvl CG15742 CG1360 Ndf
Sam-S trbd dmt kel RpL36 Mybbp1A Abcd3 Ncc69 CG31038 Hmbs CG2211 rin Tollo wda link Nacalpha Pex11c Mbs CG11030 grnd arm Su(var)2-HP2 Sec61beta CG10283 Magi
CG9406 trx Ndfip Krn CG7484 Zn72D Con scb CenG1A CG2201 Sap130 Atg1 vvl Gmap CG1806 RpL36A Megf8 Glut4EF CG10005 CG10011 plx Rab23 NetA ogre nclb
sced geminin eff cad CG17672 Ero1L Nup50 CG11076 Asap ATPsynbeta aop Polr2A CG11699 CG4570 CG6695 CG31125 Btk Prat ppk29 eEF5 RpL31 Fas1 CG9171 CG44838 Ccdc114
